# antigen processing and presentation of exogenous peptide antigen via MHC class I

Organism: Sus scrofa
Source: Gene Ontology annotations
Aspect: biological process
Evidence codes: IBA biological aspect of ancestor; IEA electronic annotation; ISS sequence or structural similarity

The process in which an antigen-presenting cell expresses a peptide antigen of exogenous origin on its cell surface in association with an MHC class I protein complex. The peptide antigen is typically, but not always, processed from a whole protein. Class I here refers to classical class I molecules.

Genes annotated directly (2):
- IFI30 (IFI30 lysosomal thiol reductase): involved in, ISS; IEA
- MFSD6 (major facilitator superfamily domain containing 6): involved in, IBA

Identifier: GO:0042590
Synonyms: antigen presentation, exogenous antigen via major histocompatibility complex class I; antigen presentation, exogenous antigen via MHC class I; exogenous peptide antigen processing and presentation via MHC class I
Parent terms: is a antigen processing and presentation of peptide antigen via MHC class I; is a antigen processing and presentation of exogenous peptide antigen
